GO term: laminin-1 binding
Species: Gallus gallus
Database: Gene Ontology annotations
Description: Binding to laminin-1, a glycoprotein trimer with the subunit composition alpha1, beta1, gamma1.
Identifier: GO:0043237
Synonyms: laminin-111 binding
Parent terms: is a laminin binding
Aspect: molecular function
Evidence codes: IDA direct assay; IEA electronic annotation; IMP mutant phenotype

Genes annotated directly (1):
- AGRN (agrin): enables, IDA PMID:9151673; IMP PMID:9151673

Genes annotated directly: enables, IEA (5):
NID1, NTN4, PXDN, SHH, SLIT2
